negative regulation of Notch signaling pathway (GO:0045746)
Homo sapiens, miEAA, GO Annotations mature

microRNAs (1):
- hsa-miR-1224-5p
